Organism: Homo sapiens
Source: Enrichr library Enrichr Users Contributed Lists 2020
Set type: gene lists contributed by users
Resource: https://maayanlab.cloud/Enrichr

Genes (88):
ALYREF ATP6V1A ATRN CACNA1G CALR CANX CD59 CFH CNDP2 CTSB CTSZ DDB1 ELOB FGG FLNA GABARAPL1 GABARAPL3 GANAB GNL2 GPI GSTP1 IGHD IGHG1 IGHG2 IGHG3
IGHG4 IGHV3-11 IGHV3-13 IGHV3-20 IGHV3-21 IGHV3-23 IGHV3-30 IGHV3-30-3 IGHV3-30-5 IGHV3-33 IGHV3-43 IGHV3-48 IGHV3-53 IGHV3-64 IGHV3-64D IGHV3-66 IGHV3-74 IGHV3-9 IGHV3OR16-10 IGHV3OR16-17 IGHV3OR16-8 IGHV6-1 IL36G ISG15 ITIH1
ITIH2 KLK8 KPNB1 KRT13 LGALSL LHPP LUM MAPRE1 MELTF MSN MTAP MUC21 NCCRP1 NECTIN4 NQO2 OTUB1 PDXK PGAM1 PGAM4 PGLYRP1 PLG PRDX2 PRSS22 PSMB1 RPS27A
S100A4 SERPINB1 SFN SH3BGRL SPINK5 SPRR3 SUMO3 TF TIPRL TMPRSS11D UBE2V2 VASN WDR1

Set: LFQ-ctr1-8 vs pat9-13, down 1.5
